Organism: Homo sapiens
Source: ChEA3 tissue library, cervix
Content: genes co-expressed with the factor in samples of this tissue

Co-expressed genes (300):
MAGEE1, ELOVL4, WASF3, ZNF879, ZNF658B, C18orf54, SLC26A7, TRAM1L1, ZNF518B, FAM3C, VSTM2L, RADX, MBOAT2, ZNF878, TBX18, PCDHAC1, NTM, EHD3, STEAP1, TFPI2, SPIN1, TRPC1, ZNF354C, MATN3, ZNF658,
BEX1, ELK3, CGGBP1, EVA1A, GRIP1, MACROH2A2, PFN2, ARL6, CAMK2N1, SCOC, TRNP1, CCDC8, CYGB, ZNF287, FBXL21P, RPL7AP28, PCDHA11, GPR19, KATNAL1, FAM3C2P, EXOC5, SRPX, BEX2, WIF1, PCDHGC5,
NUDT11, ZNF625-ZNF20, HOXA2, DZIP1, SLC66A1LP, MAP4K4, RBM46, LHFPL6, ARL4C, RAG1, BNIP3P17, CPNE3, CDHR1, PTHLH, RP11-478C6.6, PCDHGC3, WDFY1, PREP, FHOD3, ZSCAN23, CCIN, DSTN, PPP1R14C, CDK15, LRATD1,
SEC23A, TDRP, KAT14, RBM11, STEAP1B, PRNP, ADH5, VEGFC, TCF7L1, KPNA3, RPSAP52, PCDHB6, CYYR1, IL17D, IFT52, HMGA2, APCDD1L, YWHAQ, DCBLD2, SYT1, ARSI, LLNLR-285B5.1, B3GALNT1, CORO1C, C14orf39,
NAA20, DENR, ZNF726, RP11-1365D11.1, HMGB1, ANKRD20A10P, CTSV, PCDHGA7, AMIGO2, SLC4A3, LAMC2, GPR150, CNTN1, ALDH1A3, RPS26P4, NHLRC1, CYP2J2, RAB38, COL22A1, PPP2R5E, PCDHGB5, CYP24A1, FLRT3, REEP3, RSPO4,
EDNRA, CTD-2623N2.3, DKK1, ITGB6, AP3S1, INPP4B, EPHB2, AC087762.1, PI4K2B, ADGRF4, AIDA, FGF5, MCC, GALNT5, ZNF560, ANTXR2, ZFP36L1, TWSG1, NET1, S100A14, EIF5A2, PLPPR5, SRC, SFTPD, BNC1,
RIPPLY2, DCK, RAP2A, SPCS3, MTMR6, GABRA5, EMB, INSYN2B, GPAT2, ADD1, FGFBP1, EFNB2, MRPL30P1, SH3BGRL2, PNLIPRP3, TMBIM1, CNTNAP3P2, CPOX, ALKBH8, ASIC2, AD000091.3, LCA5, PAK2, ISM2, GCNT1,
SLITRK6, QRFPR, GPR87, PRR18, PTMA, PCNP, TRAPPC6B, ARHGAP29, RP11-402P6.12, CDH3, ZFP28, HERC3, IMPACT, PCNPP3, CGB8, ACTR2, ALCAM, ZBED2, CDC42, ZNF732, KRT19P1, KCTD8, PALM2AKAP2, COPS8, ZNF606,
IL13RA2, KCNQ5, KDF1, OR2W3, ZNF542P, NEDD1, GSTP1, HSPE1P3, PAFAH1B2, ARB2BP, PTBP3, S100A2, LRRC8C, CAV1, SEPTIN11, NRCAM, SUGCT, PAQR9, EMP1, GALNT3, SERPINB7, SH3YL1, ESX1, NETO1, CDC42EP5,
RGS20, RP11-810K23.10, UAP1, B4GALT6, CDC50B, SGMS2, AC006116.27, IGF2BP2, MYOM2, CAP1, IGFBPL1, MAJIN, IL20RA, CPNE4, DKK3, NAP1L2, HSD17B3, SH2D5, GYG1P1, SOX9, HMGN2P31, PYGB, ZNF134, GYG1P3, MYH16,
PTPRZ1, KLHL5, PSPC1P2, ELAVL2, KHSRPP1, ZDHHC20, IFT57, PPP4R4, ESM1, ASAP2, NAA50, HMGA1P1, VTA1, LAMA3, CASP3, HEBP2, BBS7, YWHAZ, RAB14, MYO1B, MAP9, VEZT, GS1-44D20.1, CD109, BMS1P13,
TSPAN16, EVC2, GPR176, PCDH20, CTCFL, PRIMPOL, AKT3, RP11-420K14.3, RASL11B, STMN1, NR1H4, PKIA, FOXD1, UBE2K, NT5E, ITGA6, BCRP4, PPIAP9, SYPL1, STK39, ANKRD50, CUL2, FLRT2, ZNF491, MANEA

Transcription factor: ZNF730 (zinc finger protein 730)
